# Membranoproliferative Glomerulonephritis, Type I

Organism: Homo sapiens
Source: DisGeNET, all sources
Class: Disease or Syndrome

Score 0.3 or more (6):
CFH, ALB, C1QA, PON1, DGKE, TSLP

Score below 0.1, mostly text-mined (1):
- CD46 (CD46 molecule)

UMLS: C0268742
